Relations of Homo sapiens MTHFD2L in curated interaction databases, through Pathway Commons

MTHFD2L interacts with BTLA (BioGRID) [PMID 33961781]; CST4 (IntAct/BioGRID) [PMID 28514442]; HDHD3 (IntAct/BioGRID) [PMID 28514442, 33961781]; HENMT1 (IntAct/BioGRID) [PMID 28514442, 33961781]; ISCA2 (BioGRID) [PMID 33961781]; LAMTOR5 (BioGRID) [PMID 33961781]; MAPKAPK2 (BioGRID) [PMID 33961781]; MTHFD2 (IntAct/BioGRID) [PMID 28514442, 33961781]; MUCL1 (BioGRID) [PMID 33961781]; NTAQ1 (IntAct/BioGRID) [PMID 32296183]; PROSER2 (IntAct/BioGRID) [PMID 28514442, 33961781]; RAB2B (BioGRID) [PMID 33961781]; RNASE7 (BioGRID) [PMID 33961781]; SRP9 (IntAct/BioGRID) [PMID 28514442, 33961781]; TESMIN (BioGRID) [PMID 33961781]; ZHX2 (BioGRID) [PMID 33961781].